leukemia, myelogenous, chronic, bcr-abl positive; leukemia, myeloid, acute; precursor cell lymphoblastic leukemia-lymphoma
Homo sapiens, Harmonizome dataset GAD Gene-Disease Associations

disease cluster belonging to disease group cancer (Genetic Association Database)

Set type: disease
Association: gene-disease associations curated from genetic association studies
Measurement: genetic association by data aggregation from genome-wide association and other genetic association studies

Genes (15):
HLA-A, HLA-B, HLA-C, KIR2DL1, KIR2DL2, KIR2DL3, KIR2DL5A, KIR2DP1, KIR2DS1, KIR2DS2, KIR2DS3, KIR2DS4, KIR2DS5, KIR3DL1, KIR3DS1
